GO term: L-serine metabolic process
Species: Candida tropicalis MYA-3404
Database: Gene Ontology annotations
Description: The chemical reactions and pathways involving L-serine, the L-enantiomer of serine, i.e. (2S)-2-amino-3-hydroxypropanoic acid.
Identifier: GO:0006563
Synonyms: L-serine metabolism
Parent terms: is a proteinogenic amino acid metabolic process
Child terms with annotated genes: L-serine biosynthetic process (3)
Aspect: biological process
Evidence codes: IEA electronic annotation

Genes annotated directly (2):
- SHM1 (glycine hydroxymethyltransferase): acts upstream of or within, IEA
- SHM2 (glycine hydroxymethyltransferase): acts upstream of or within, IEA

Further genes annotated to more specific terms (3):
- CTRG_01662 (phosphoserine aminotransferase)
- CTRG_01663 (phosphoserine aminotransferase)
- SER2 (phosphoserine phosphatase)
